MAFK (MAF bZIP transcription factor K)
Homo sapiens, ChEA3 tissue library, ovary

Content: genes co-expressed with the factor in samples of this tissue

Co-expressed genes (300):
ZBTB45 CBFA2T3 DPYSL5 RABEP2 FGFR3 TBC1D22A NLRC5 SOD3 DTX2P1 BEST1 ENGASE MN1 RD3 RP11-666F17.2 GGTLC5P HAUS5 ABTB1 TNK2 FCGR2A ZNF335 BCRP4 PARP10 TNFRSF25 PCNX3 SETP8
RP11-1217F2.1 TRPM5 HAPLN3 ARVCF ABCA2 DIP2A ACAP3 PHB1P18 TIMM29 ERICH1 SBF1 FZR1 OR7A15P AJM1 VPS51 ZDHHC8 RP11-63E16.1 CD19 SLC2A11 MTSS2 PRICKLE3 OR2B11 RP11-307N16.7 TMC5 SETD1B
RP11-61D1.3 VEGFB GET4 TYMP SPDYE5 INF2 CIAO3 SH3TC1 CDK5 H3C4 PDLIM2 LRP3 NOTCH1 AQP8 TNFRSF1A GRK2 PACS2 TSSK1A NFATC4 DOCK6 MIB2 SBNO2 ANAPC2 AC096582.8 ABHD17AP3
DBNL DNAJC5 GAK PLXNB2 RP11-1109M24.7 HINT3 MS4A2 WHRN PLXNA1 OR1X1P RHOH RP11-812E19.9 MS4A1 MOB2 TRIM41 D2HGDH CTB-133G6.1 RASAL3 STAB1 LRP5 ANO9 COPE CCN5 DGKQ ARHGEF10L
IGHV4OR15-8 GPT2 ASIP CHST12 ZAP70 DDX41 PKD1P5 MAPK9 KRI1 CTD-2545M3.6 BRF1 LASP1NB CD7 MYO9B UTP3 TNS1 SH3BP1 GAPDHS PALD1 FNTB ZSWIM4 PPP1R12C MGAT3 ADAT2 IKBKG
CORO1A IGHVII-62-1 SKAP1 LFNG ADCY7 SCNN1D RP13-128O4.3 WDR13 CELSR1 ZNF514 KMT2B DDTP1 RP11-274B21.1 LZTR1 MAU2 CYP4F23P ELL NPAP1P4 RASSF1 GBP5 METTL13 CTDP1 TMED1 ZNF526 SIN3B
GIGYF1 YJU2B EFEMP2 MED16 PRKCZ DEPDC5 RP11-380I10.3 OBSCN TMCO4 ACTG2 LTBP3 PANK4 GABRE SLED1 MICALL2 ANKRD13D RP11-407P15.2 ANKRD20A11P TOM1 MOV10 SH3GL1P3 CCR8 JAG2 APBA3 NPEPL1
HSPB1 OR2A15P AC027682.1 ZNF75A IGHV3OR16-8 ADRB3 PAK6 DMWD RARA GRAP GMPPB TBC1D10C LEMD2 NEURL4 OR2P1P RP11-326I11.1 RIPOR3 ZSCAN25 LLGL1 GRIN3B C1QTNF8 FBLN2 HELZ2 CEBPE HMCN2
RUNX3 GTPBP1 PKN1 ATP2A3 CD8A TESK1 NCOR2 PPP1R16A FAM174C SV2B ARHGAP45 ELN ULK1 SYTL1 RTEL1-TNFRSF6B UGT2A3P7 UCK1 PRSS22 MAMDC4 ZNF513 SART1 AHDC1 PAX7 DGKA HPCA
SDHAP2 AP000350.10 TPI1P1 POU2F2 CCDC88C C19orf47 U2AF2 FXYD6 MYO1G TTYH3 S1PR4 PLVAP PPP1R9B PTK2B TMEM201 IFITM4P USE1 MTRNR2L5 EBF1 VWF FAM20C PIK3CD HDAC4 SGSH PLEKHG5
SLC6A7 LMTK1 MEGF6 ZNF276 SYNPO2L CACNB1 LCE2D PRMT2IP UBE2SP1 NCKAP1L ANKRD20A18P CCDC9 PIGL TGM6 PNPLA7 SLC1A5 HIVEP3 TRABD WFS1 ADAM8 NOD2 PSD4 LAMA5 SPHK2 AC007908.1
TBCD KDM4B VPS18 RHBDF1 DOCK8-AS1 SPECC1L-ADORA2A CYCSP26 RAI1 OR7E47P ZNF76 REXO1 HLX NFATC1 ZNF707 B4GALT7 SNED1 KLF2 RNPEPL1 CTD-2410N18.5 SLC16A8 SSPOP CTBP1 CHFR CYCSP23 NECTIN4
